AMZ2
Homo sapiens, miEAA, NPInter mature

microRNAs (43):
- hsa-miR-1244
- hsa-miR-1297
- hsa-miR-138-2-3p
- hsa-miR-140-3p
- hsa-miR-185-3p
- hsa-miR-199a-3p
- hsa-miR-199a-5p
- hsa-miR-199b-3p
- hsa-miR-199b-5p
- hsa-miR-202-3p
- hsa-miR-205-3p
- hsa-miR-222-3p
- hsa-miR-2276-3p
- hsa-miR-26a-2-3p
- hsa-miR-26b-3p
- hsa-miR-28-3p
- hsa-miR-302a-3p
- hsa-miR-302d-3p
- hsa-miR-3129-5p
- hsa-miR-3139
- hsa-miR-330-3p
- hsa-miR-337-3p
- hsa-miR-340-5p
- hsa-miR-34b-3p
- hsa-miR-34c-3p
- hsa-miR-372-3p
- hsa-miR-373-3p
- hsa-miR-410-3p
- hsa-miR-4306
- hsa-miR-4644
- hsa-miR-483-3p
- hsa-miR-491-3p
- hsa-miR-493-3p
- hsa-miR-494-3p
- hsa-miR-520e-3p
- hsa-miR-545-3p
- hsa-miR-551a
- hsa-miR-562
- hsa-miR-665
- hsa-miR-668-3p
- hsa-miR-708-3p
- hsa-miR-936
- hsa-miR-96-5p
